# TC32

Organism: Homo sapiens
Source: Harmonizome dataset CCLE Cell Line Gene CNV Profiles
Set type: cell line
Association: gene-cell line associations by copy number variation of gene across cell lines
Measurement: copy number variation by microarray

Human Ewing's sarcoma cell line. (BRENDA Tissue and Enzyme Source Ontology, BTO_0004227)

High copy number (538):
OR2T35, MIR511, FAM138A, SULT2B1, MRC1, FAM90A2P, GRID2, OR2T29, LOC392196, ZNF705D, OR2T34, USP17L7, USP17L2, FAM66D, SERTAD4-AS1, SERTAD4, SYT14, DEFB130A, LOC100133267, PTPRC, NR3C2, ATP6V1G3, LPGAT1, KCNH1, RD3,
LINC00467, TRAF5, NEK2, RCOR3, SLC30A1, MIR181A1, MIR181B1, UTP25, G0S2, HSD11B1, MIR4260, SPAG11A, TAF5L, URB2, ABCB10, NSL1, TATDN3, FLVCR1, FLVCR1-DT, ANGEL2, VASH2, FAM90A10, FAM90A7, DISC2, MAP10,
NTPCR, PLXNA2, SIPA1L2, C1orf74, TRAF3IP3, IRF6, TSNAX, EGLN1, CAMK1G, FAM163A, CEP350, TOR1AIP2, TOR1AIP1, LAMB3, INTS7, BATF3, NENF, SNORA16B, GARIN4, MIR3122, ACTA1, NUP133, SPHAR, RGSL1, LINC00272,
GLUL, PACC1, TEDDM1, NPHS2, TDRD5, SMYD2, RPS6KC1, CRB1, DEFB4A, DYRK3, MAPKAPK2, IL10, IL20, IL19, ZBTB41, PROX1, LINC00538, EXOC8, SPRTN, MIR29B2, MIR29C, LOC148696, CD55, IL24, CR2,
RNF187, RAB4A, ATF3, CD34, CR1L, HLX, MTARC1, SNRPD2P2, LINC00582, DISP1, H3-3A, CR1, DTL, HHAT, F13B, ZNF648, PPP2R5A, SNORA36B, MIR664A, ASPM, RAB3GAP2, AURKAP1, MIR215, IARS2, MIR194-1,
RPS10P7, RNASEL, LOC284648, RGS16, RGS8, RASSF5, MIR4666A, H2AC25, H2BC26, PFKFB2, YOD1, C4BPB, C4BPA, FCMR, FCAMR, PIGR, C1orf116, LHX9, C1orf53, MAP3K21, LINC02817, DUSP10, MIR4742, CNIH3, CD46,
CENPF, MIR4427, KCNK1, LHX4-AS1, FLJ23867, QSOX1, LHX4, DENND1B, ARV1, TTC13, MIR1182, FAM89A, FSAF1, GNPAT, LOC149373, DUSP5P1, RHOU, C1orf115, DEFB4B, SDE2, LEFTY2, TLR5, FBXO28, CCDC185, ACBD3,
TMEM63A, SUSD4, PGBD5, MIR3121, MIXL1, TP53BP2, BPNT1, MARK1, CSRP1, SLC30A10, EPRS1, TRIM17, H3-4, RNU5F-1, ANGPTL1, TRIM11, NTM, KIAA1614, TOR3A, FAM20B, MTARC2, STX6, LINC01699, MR1, IER5,
WDR26, CNIH4, CAPN8, MIR5008, WNT9A, PCNX2, GJC2, IBA57, PRSS38, GUK1, WNT3A, ARF1, MRPL55, C1orf35, MIR3620, JMJD4, ZNF847P, LOC100130093, SNAP47, CAPN9, TEX35, DHX9, MIR4424, C1orf220, MIR320B2,
ZNF678, GALNT2, GREM2, TRIM67, ZNF281, NEK7, MIR205, MIR205HG, EIF2D, CCNQP1, LINC00862, SRP9, KRABD4, DEGS1, LEFTY1, PYCR2, NR5A2, MIR1231, LBR, AGT, MIR5191, UBE2T, NPL, PSEN2, DDX59,
KIF14, SHCBP1L, ELF3, LIN9, HHIPL2, TAF1A, STUM, CACNA1E, RALGPS2, COG2, PARP1, PHLDA3, SLC35F3, RGS2, RGS13, LYPLAL1, TIMM17A, RGS1, BRINP2, IKBKE, LMOD1, GPR37L1, RPS7P5, PTGS2, PLA2G4A,
C1orf198, NVL, CAPN2, MIR1537, KCTD3, TNNT2, LAD1, TNNI1, CTSE, MIR4671, ABL2, PTPN14, NAV1, CYB5R1, KDM5B, PCAT6, ADIPOR1, AVPR1B, CCSAP, LAMC2, COQ8A, ZP4, LOC100130331, RUMY1, SPATA45,
RNPEP, CDC42BPA, BROX, MIA3, FAM177B, AIDA, MIR488, LYPLAL1-AS1, PAPPA2, IGFN1, TMEM9, TGFB2-AS1, SHISA4, IPO9, GGPS1, LOC730102, RASAL2-AS1, GPATCH2, B3GALNT2, TBCE, LAMC1, EDEM3, MIR1278, GLRX2, RCSD1,
SLC45A3, PTPRVP, MPZL1, PTPN7, ARL8A, ACBD6, ERO1B, NID1, GPR137B, STYXL2, ADORA1, GPA33, MYOG, PPFIA4, MAEL, OCLM, ODR4, PDC, MIR181A1HG, SLC60A1, LEMD1-AS1, MIR135B, BTG2-DT, BTG2, CDK18,
LEMD1, LOC284578, ITPKB, TGFB2, CHIT1, CHI3L1, SRGAP2, TADA1, POGK, FMO9P, LGALS8-AS1, MGAT4EP, LOC148709, RABIF, PPP1R12B, GNG4, ELK4, MPC2, LINC00210, LOC284581, SLC26A9, RRP15, CACNA1S, ASCL5, PM20D1,
RAB29, SLC41A1, NUCKS1, LINC01139, ILDR2, RO60, UCHL5, SEC16B, ASTN1, LRRN2, LYST, XPR1, CREG1, POU2F1, TMEM183A, HEATR1, SOX13, PKP1, ZBED6, TPR, PRG4, RGS18, FMOD, GS1-279B7.1, IVNS1ABP,
CD247, CFHR5, RGS21, OPTC, C1orf21, PRELP, LAX1, LGR6, BRINP3, ETNK2, REN, MIR3123, OBSCN, KLHL12, LINC00260, SNORA77, GPR161, KIAA0040, TIPRL, SFT2D2, DCAF6, COA6, KIF21B, TSEN15, CHRM3,
SMG7, NCF2, COLGALT2, SMG7-AS1, APOBEC4, ARPC5, MYBPH, ATP2B4, TMEM81, MTR, ACTN2, NUAK2, LINC00628, DSTYK, MAP1LC3C, ENAH, RNF2, LINC00303, SNRPE, ZC3H11A, RC3H1, HMCN1, KLHDC8A, NMNAT2, EDARADD,
GOLT1A, KISS1, FH, NIBAN1, CNTN2, TMCC2, LGALS8, ATP1B1, GPR52, MIR557, XCL2, LOC100505918, XCL1, NFASC, TARBP1, MRPS14, DESI2, ANKRD36BP1, TBX19, CACYBP, TNN, ADCY10, ZBTB18, MIR4753, INAVA,
GPR25, SERPINC1, RBBP5, EXO1, MDM4, PIK3C2B, PPP1R15B, SCARNA3, RASAL2, USH2A, SLC19A2, CCDC181, BLZF1, MIR3658, LINC01354, LINC01347, ADSS2, CAMSAP2, COP1, PLD5, OR2T27, METTL18, SCYL3, ARID4B, CFHR2,
GAS5-AS1, SNORD76, SNORD80, SNORD44, ZBTB37, SNORD47, SNORD81, SNORD75, SNORD77, GAS5, SNORD78, SNORD79, SNORD74, DNAH14, PPIAL4G, RUMY4, ANKRD20A12P, TNFSF4, CHML, OPN3, LOC100506023, TNFSF18, LOC440704, ZNF692, ZNF672,
B3GALT2, MIR3124, SH3BP5L, WDR64, KMO, MIR4677, PGBD2, METTL13, TMCO1, KCNK2, VAMP4, MYOC, SPMIP3

Low copy number (32):
- NLRC5 (NLR family CARD domain containing 5)
- SLC5A9 (solute carrier family 5 member 9)
- HCG18 (HLA complex group 18)
- HCG17 (HLA complex group 17)
- LRGUK (leucine rich repeats and guanylate kinase domain containing)
- ABCB5 (ATP binding cassette subfamily B member 5)
- ZNF486 (zinc finger protein 486)
- CWF19L2 (CWF19 like cell cycle control factor 2)
- DKK3 (dickkopf Wnt signaling pathway inhibitor 3)
- ANGPT4 (angiopoietin 4)
- SPINT4 (serine peptidase inhibitor, Kunitz type 4)
- RAB6B (RAB6B, member RAS oncogene family)
- POU6F2 (POU class 6 homeobox 2)
- SOBP (sine oculis binding protein homolog)
- PIK3CA (phosphatidylinositol-4,5-bisphosphate 3-kinase catalytic subunit alpha)
- TMC1 (transmembrane channel like 1)
- TYW3 (tRNA-yW synthesizing protein 3 homolog)
- SYN3 (synapsin III)
- ZNF14 (zinc finger protein 14)
- CDH12 (cadherin 12)
- TMLHE (trimethyllysine hydroxylase, epsilon)
- SOCS2-AS1 (SOCS2 antisense RNA 1)
- SOCS2 (suppressor of cytokine signaling 2)
- MRPL42 (mitochondrial ribosomal protein L42)
- NUDT4 (nudix hydrolase 4)
- CRYZ (crystallin zeta)
- UBE2N (ubiquitin conjugating enzyme E2 N)
- ZNF717 (zinc finger protein 717)
- GLIDR (glioblastoma down-regulated RNA)
- SLC24A3 (solute carrier family 24 member 3)
- LOC643339 (uncharacterized LOC643339)
- EEA1 (early endosome antigen 1)
